Gene set: Ganglioside GM1 (18:1/16:0)
Species: Homo sapiens
Database: Harmonizome dataset HMDB Metabolites of Enzymes
Link: http://www.hmdb.ca/metabolites/HMDB04855
Set type: metabolite
Association: protein-metabolite associations by manual literature curation
Measurement: association by literature curation

Genes (50):
- B3GALT4 (beta-1,3-galactosyltransferase 4)
- B3GALT5 (beta-1,3-galactosyltransferase 5)
- B3GNT5 (UDP-GlcNAc:betaGal beta-1,3-N-acetylglucosaminyltransferase 5)
- CD1A (CD1a molecule)
- CD1B (CD1b molecule)
- CD1C (CD1c molecule)
- CD1D (CD1d molecule)
- CD1E (CD1e molecule)
- CPTP (ceramide-1-phosphate transfer protein)
- GBA2 (glucosylceramidase beta 2)
- GBGT1 (globoside alpha-1,3-N-acetylgalactosaminyltransferase 1 (FORS blood group))
- GLB1 (galactosidase beta 1)
- GLTP (glycolipid transfer protein)
- GLTPD2 (glycolipid transfer protein domain containing 2)
- GM2A (ganglioside GM2 activator)
- GPAA1 (glycosylphosphatidylinositol anchor attachment 1)
- LBP (lipopolysaccharide binding protein)
- LCT (lactase)
- NEU1 (neuraminidase 1)
- NEU2 (neuraminidase 2)
- NEU3 (neuraminidase 3)
- NEU4 (neuraminidase 4)
- NPC2 (NPC intracellular cholesterol transporter 2)
- PIGA (phosphatidylinositol glycan anchor biosynthesis class A)
- PIGB (phosphatidylinositol glycan anchor biosynthesis class B)
- PIGC (phosphatidylinositol glycan anchor biosynthesis class C)
- PIGF (phosphatidylinositol glycan anchor biosynthesis class F)
- PIGG (phosphatidylinositol glycan anchor biosynthesis class G (EMM blood group))
- PIGH (phosphatidylinositol glycan anchor biosynthesis class H)
- PIGK (phosphatidylinositol glycan anchor biosynthesis class K)
- PIGL (phosphatidylinositol glycan anchor biosynthesis class L)
- PIGM (phosphatidylinositol glycan anchor biosynthesis class M)
- PIGN (phosphatidylinositol glycan anchor biosynthesis class N)
- PIGO (phosphatidylinositol glycan anchor biosynthesis class O)
- PIGP (phosphatidylinositol glycan anchor biosynthesis class P)
- PIGQ (phosphatidylinositol glycan anchor biosynthesis class Q)
- PIGS (phosphatidylinositol glycan anchor biosynthesis class S)
- PIGT (phosphatidylinositol glycan anchor biosynthesis class T)
- PIGU (phosphatidylinositol glycan anchor biosynthesis class U)
- PIGV (phosphatidylinositol glycan anchor biosynthesis class V)
- PIGW (phosphatidylinositol glycan anchor biosynthesis class W)
- PIGX (phosphatidylinositol glycan anchor biosynthesis class X)
- PIGY (phosphatidylinositol glycan anchor biosynthesis class Y)
- PIGZ (phosphatidylinositol glycan anchor biosynthesis class Z (Gwada blood group))
- PLEKHA8 (pleckstrin homology domain containing A8)
- PLEKHA8P1 (pleckstrin homology domain containing A8 pseudogene 1)
- ST3GAL1 (ST3 beta-galactoside alpha-2,3-sialyltransferase 1)
- ST3GAL4 (ST3 beta-galactoside alpha-2,3-sialyltransferase 4)
- ST3GAL5 (ST3 beta-galactoside alpha-2,3-sialyltransferase 5)
- ST8SIA1 (ST8 alpha-N-acetyl-neuraminide alpha-2,8-sialyltransferase 1)
